protein targeting
Dictyostelium discoideum, Gene Ontology annotations

The process of targeting specific proteins to particular regions of the cell, typically membrane-bounded subcellular organelles. Usually requires an organelle specific protein sequence motif.

Identifier: GO:0006605
Parent terms: is a establishment of protein localization
Child terms with annotated genes: protein targeting to membrane (33); protein targeting to vacuole (8); protein targeting to peroxisome (4); protein targeting to ER (21)
Aspect: biological process
Evidence codes: IBA biological aspect of ancestor; IEA electronic annotation; ISS sequence or structural similarity

Genes annotated directly (3):
- apm4 (clathrin-adaptor medium chain AP-4): involved in, IBA
- DDB_G0291406 (hypothetical protein): involved in, IEA
- sec61g (protein transport protein SEC61 gamma subunit): involved in, IEA

Genes annotated directly: acts upstream of or within, ISS (4):
- vps22 (EAP30 family protein)
- vps28 (vacuolar protein sorting 28 family protein)
- vps36 (vacuolar protein sorting 36)
- vps25 (vacuolar protein sorting 25)

Further genes annotated to more specific terms (48):
- pex14 (peroxin 14)
- DDB_G0278239 (hypothetical protein)
- srpRB (signal recognition particle receptor beta subunit)
- pex19 (peroxin 19)
- vps15 (VPS15 family protein kinase)
- DDB_G0276017 (hypothetical protein)
- spc3 (microsomal signal peptidase subunit)
- DDB_G0284133 (hypothetical protein)
- DDB_G0273477 (hypothetical protein)
- nacA (hypothetical protein)
- DDB_G0292402 (hypothetical protein)
- vps41 (7-fold repeat in clathrin and VPS proteins repeat-containing protein)
- DDB_G0280143 (Rab escort protein)
- spc1 (microsomal signal peptidase subunit)
- sec61b (protein transport protein SEC61 beta subunit)
- srp14-2 (signal recognition particle 14 kDa subunit)
- DDB_G0283039 (hypothetical protein)
- DDB_G0273557 (hypothetical protein)
- sec61a (SecY family protein)
- sgtA (tetratricopeptide-like helical domain-containing protein)
- DDB_G0293930 (hypothetical protein)
- pex5 (peroxin 5)
- DDB_G0280329 (DHHC-type zinc finger-containing protein)
- vps8 (RING zinc finger-containing protein)
- srp14-1 (signal recognition particle 14 kDa subunit)
- DDB_G0279395 (hypothetical protein)
- srp72 (signal recognition particle 72 kDa subunit)
- DDB_G0272358 (hypothetical protein)
- DDB_G0270206 (hypothetical protein)
- DDB_G0277093 (hypothetical protein)
- ap3d1 (adaptor-related protein complex 3, delta 1 subunit)
- srp19 (signal recognition particle 19 kDa subunit)
- srpR (signal recognition particle receptor alpha subunit)
- srp54 (signal recognition particle 54 kDa subunit)
- ssr3 (translocon-associated protein TRAP gamma subunit)
- vps46 (SNF7 family protein)
- srp9 (signal recognition particle 9 kDa subunit)
- rabggtb (Rab geranylgeranyltransferase beta subunit)
- DDB_G0274251 (hypothetical protein)
- srp68 (signal recognition particle 68 kDa subunit)
- vps37 (Modifier of rudimentary family protein)
- DDB_G0274739 (hypothetical protein)
- mon1 (DUF254 family protein)
- DDB_G0289621 (hypothetical protein)
- DDB_G0284603 (hypothetical protein)
- DDB_G0276997 (DHHC-type zinc finger-containing protein)
- DDB_G0286131 (hypothetical protein)
- spc2 (microsomal signal peptidase subunit)
